GWAS Catalog SNP-Phenotype Associations
Organism: Homo sapiens
Source: Harmonizome
SNP-phenotype association p-values curated from published GWAS

## Oleic acid (18:1n-9) plasma levels
Genes: TMEM258, IL5RA, PLXNA4

## Response to methotrexate in rheumatoid arthritis
Genes: PTPRM

## Abdominal aortic aneurysm
An aortic aneurysm that is located_in the abdominal aorta. (Human Disease Ontology, DOID_7693)
Genes: LDLR, LRP1, DAB2IP, CDKN2B-AS1

## Adverse response to chemotherapy in breast cancer (alopecia) (paclitaxel)
Genes: TMEM132C, CAMKMT

## Hepatitis C induced liver fibrosis
Genes: MERTK, RNF7, GLT8D2

## Myeloproliferative neoplasms
disease cluster belonging to disease group cancer (Genetic Association Database)
Genes: JAK2

## Non-melanoma skin cancer
A skin cancer that is located_in tissues of the skin and develops from epithelial cells. (Human Disease Ontology, DOID_3451)
Genes: IRF4, MC1R

## Systolic blood pressure (alcohol consumption interaction)
Genes: WFDC1, PDE3A

## Blood pressure measurement (high sodium intervention)
Genes: ARSJ

## Lentiform nucleus volume
Is a quantification of the lentiform nucleus (or lenticular nucleus) volume, typically by MRI. (Experimental Factor Ontology, EFO_0004913)
Genes: GATAD2B, EPB41L2, LOC343052, DENND4B, LOC101928964, LOC400794

## Hepatocellular carcinoma (hepatitis B virus related)
Genes: STAT4

## Age-related macular degeneration (wet)
disease cluster belonging to disease group vision (Genetic Association Database)
Genes: HTRA1

## White matter integrity
White matter integrity is a measure of brain white matter using brain imaging and quantification techniques. White matter integrity is used as a measure of CNS function. (Experimental Factor Ontology, EFO_0004641)
Genes: ADAMTS18, EPS15L1, TRABD2B, CRBN, TMEM239

## Ribavirin-induced anemia
Genes: ITPA

## Recombination rate (females)
disease cluster belonging to disease group other (Genetic Association Database)
Genes: RNF212

## Plasma omega-6 polyunsaturated fatty acid levels (linoleic acid)
Genes: FADS2, JMJD1C, BMERB1, IL23R

## Black vs. blond hair color
disease cluster belonging to disease group other (Genetic Association Database)
Genes: IRF4, HERC2, OCA2, SLC45A2, EXOC2

## Non-substance related behavioral disinhibition
Genes: HAPSTR1

## Breast Cancer in BRCA1 mutation carriers
Genes: BABAM1, MDM4, TCF7L2, NXPH1

## Myocardial infarction (early onset)
disease cluster belonging to disease group cardiovascular (Genetic Association Database)
Genes: CDKN2B-AS1, CELSR2, PHACTR1, MIA3, SMARCA4, WDR12

## Blood trace element (Se levels)
Genes: DMGDH, BHMT, MED25, USP22, MREG, CBS

## Non-alcoholic fatty liver disease
A term referring to fatty replacement of the hepatic parenchyma which is not related to alcohol use. (Experimental Factor Ontology, EFO_0003095)
Genes: PNPLA3, DCLK1

## Lung adenocarcinoma
A non-small cell lung carcinoma that derives_from epithelial cells of glandular origin. (Human Disease Ontology, DOID_3910)
Genes: CHRNA3, TERT, TP63, BPTF, CLPTM1L, BTNL2

## Ovarian reserve
Ovarian reserve is a term that is used to determine the capacity of the ovary to provide oocytes that are capable of fertilization resulting in a healthy and successful pregnancy. Ovarian reserve is correlated with levels of FSH and anti-Mullerian hormones. (Experimental Factor Ontology, EFO_0004770)
Genes: GRIN2B, NPR3

## Magnesium levels
Genes: MUC1, TRPM6, SHROOM3, MECOM, LUZP2, PRMT7

## Beta-2 microglubulin plasma levels
Genes: HLA-C, TRIM31, LOC101929072, SH2B3

## Attention deficit hyperactivity disorder symptoms (interaction)
disease cluster belonging to disease group psych (Genetic Association Database)
Genes: PIWIL4, KIF6, ESRRB, NMRAL2P

## Adverse response to chemotherapy (neutropenia/leucopenia) (gemcitabine)
Genes: PDE4D, OSBP2, ALPK3

## Dilated cardiomyopathy
An intrinsic cardiomyopathy that results in damage to the myocardium causing the heart to pump blood inefficiently and characterized by an enlarged heart. (Human Disease Ontology, DOID_12930)
Genes: BAG3, ZBTB17

## Odorant perception (β-ionone)
Genes: OR4D6

